Organism: Mus musculus
Source: miRecords validated targets

Validated targets (3):
- mct1 (modifier of curly tail 1): PMID 21646425
- Spry1 (sprouty RTK signaling antagonist 1): PMID 21310958
- Yy1 (YY1 transcription factor): PMID 18977326

microRNA: mmu-miR-29c
